# operant conditioning

Organism: Homo sapiens
Source: Gene Ontology annotations
Aspect: biological process
Evidence codes: IEA electronic annotation

Learning to anticipate future events on the basis of past experience with the consequences of one's own behavior.

Genes annotated directly: involved in, IEA (4):
- TACR2 (tachykinin receptor 2)
- CARTPT (CART prepropeptide)
- TACR1 (tachykinin receptor 1)
- GRM5 (glutamate metabotropic receptor 5)

Identifier: GO:0035106
Synonyms: instrumental conditioning
Parent terms: is a learning
